microRNA family: miR-204-5p/211-5p
Species: Mus musculus
Database: TargetScan Mouse
Method: predicted from conserved seed matches in 3' UTRs; 8mer sites are usually the strongest, then 7mer-m8 and 7mer-A1

Predicted targets whose best site is 7mer-1a (65):
Ptgr3, Trim44, Rnf20, Nxph1, Rgs9bp, Eps8, Npr2, Dedd2, Serp1, Trim71, Elavl2, Nfia, Hecw2, Irf2bp2, Slc16a6, Pigv, Slc43a2, Robo1, Cdx2, Lfng, Nfat5, Cmtm6, Gan, Septin11, Map1b,
Slc52a2, Meis2, Dynll1, Picalm, Klf3, Il23a, Nkrf, Slc4a4, Elavl4, Mrps33, Tpm3-rs7, Enah, Ccdc117, Grin2b, Rad21, Epb41l5, Myl6, Zfp462, Dlg1, Ddx19a, Dynll2, Fancf, Bcl7a, Mapk1, Jag1,
Birc6, Myo1c, Ttbk1, Uba6, Dtx4, Ppp4r1, Has3, Gpbp1l1, Tfap2a, Dennd4b, Lcor, Six2, Igf2bp3, Fgf18, Tmem41a

Predicted targets whose best site is 7mer-m8 (183):
Ap5m1, Atf6, Bcl2l2, Khdrbs3, Trip12, Edem1, Dtx1, Lsamp, Naa30, Dyrk1a, Klf12, Sox4, Tbl1x, Ndrg3, Eva1c, Coro1c, Ripk1, Fam168b, Meis1, Ccnt2, Slc2a12, Rc3h1, Esr1, Ppp1cc, Ube2r2,
Tmem178, Gabrb3, Ret, Cep57l1, Pdcd6ip, P4hb, Dtnbp1, Kdm2a, Plag1, Rbmx, Crkl, Trp53inp1, Gmpr, Npas3, Ski, Ikbke, C9orf72, Slc60a2a, Taf5, Triap1, Tmem64, Zfp335, Hdac9, Prmt6, Bcl9,
Znrf3, Khdrbs1, Ktn1, Cdk13, Fnip1, Ywhag, Zbtb1, Rab22a, Prpf38b, B4gat1, Map3k3, Golga3, Adamts9, Satb2, Socs6, Fam107b, Runx2, Zbtb34, Nuak1, Mapk1ip1l, Gpm6a, Nhsl2, Socs7, Gga2, Thsd4,
Tcf7l1, Ccdc85b, Klhl13, Lgr4, Srp72, Cdh2, Rsl1d1, Rorb, Gdnf, Tppp, Mbnl1, Gucd1, Tial1, Kctd1, Itga11, Zfp91, Trpm6, Mvb12b, Hdhd2, Mms19, Rap2c, Kcna4, Bcl6, Phlpp2, Zfhx4,
Scrt2, Tuft1, Slc15a5, Fzd8, Strbp, Clmn, Rasgef1b, Rspo3, Fam117b, Fbxw7, Lpar1, Fubp3, Pakap, Papln, Abl2, Arl8b, Hmx1, Gapvd1, Arrb1, Phf13, Set, Podxl, Tomm70a, Cpd, Spred1,
Agap2, Cdc25b, Aph1a, Trpc5, Elovl6, Rgs8, Rictor, Bcl11b, Syncrip, Creb5, C330018D20Rik, Sgcz, Brd4, Nr4a2, Nrarp, Slitrk4, Mpz, Ap1s3, Dlg5, Baz2a, Nphp3, Ssbp3, Cpne8, Efemp2, Dcc,
Ctnnbip1, Elf2, Tram2, Slc17a7, Map1lc3b, Tatdn3, Rps6kc1, Camk1d, Metap1, 1110002L01Rik, Pabir2, Mgat3, Sin3a, Nbea, Arl5a, Prdm2, Rsrc2, Frmd5, Pcyt1b, Ube2h, Arhgap29, Mideas, Prr16, Gpr101, Tcf20,
P3h2, Sos1, Arl5b, Gm4861, Gabpb2, Tmod3, Slc22a3, Caprin1

Predicted targets whose best site is 8mer (408):
0610030E20Rik, 3830408C21Rik, 9330182O14Rik, Abcb10, Abraxas2, Acsl4, Adcy6, Adrb1, Afap1, Ago4, AI597479, Aip, Ak4, Akap1, Aldh16a1, Alpl, Angpt1, Ankfy1, Ankrd13a, Aopep, Ap1g1, Ap1s1, Ap1s2, Ap2a2, Ap3m1,
Apc, Apex2, Appl1, Arap2, Arcn1, Arhgap11a, Arhgef26, Arid3b, Ark2c, Armh4, Arx, Atf2, Atg7, Atp2b1, Atp8b1, Atp8b2, Atxn10, B3galt2, Bcl2, Bcl9l, Bicc1, Bmp3, Brpf3, Btbd1, Cacna1b,
Cacng2, Caln1, Camk1, Cap2, Cbx8, Ccdc120, Ccdc134, Ccdc50, Ccpg1, Cd2ap, Cd99l2, Cdc42, Cdh4, Cetn3, Cfap69, Chd5, Chn2, Chp1, Cilk1, Clmp, Cntnap2, Col5a1, Col6a1, Cox5a, Crat,
Creb1, Creb3l4, Crispld1, Crtac1, Csgalnact2, Csrnp3, Ctc1, Cxadr, Dcun1d3, Ddi2, Ddx6, Dera, Dgcr8, Dgki, Dhh, Dhx15, Dlg2, Dmtf1, Dnaaf9, Dnajb9, Dnajc13, Dnajc14, Dnm2, Dpy19l4, Dusp19,
Ebf2, Eef1e1, Efna5, Efnb3, Elavl3, Ell2, Emcn, Epha7, Ephb6, Esrrg, Evc2, Evx2, Exoc6b, Ezr, F10, Fads2b, Fam43a, Farp1, Fbn2, Fbxl19, Fhip1b, Flad1, Fmo2, Foxc1, Foxk2,
Foxp2, Fras1, Frs2, Fry, Fzd9, Gabarapl2, Gabbr2, Gba1, Gcnt2, Gfap, Gins3, Glb1l, Glis3, Gm15737, Gnaq, Gpr176, Gramd1c, Gramd2b, Grm1, Gxylt2, H2-M2, Hapln1, Hapstr1, Has2, Hmga2,
Hnrnpa2b1, Hook3, Hoxa3, Hs2st1, Hsbp1, Hspa12a, Hspa4l, Htr1b, Hycc1, Igf2r, Ikzf2, Ikzf3, Ikzf5, Il1rapl1, Il6ra, Inpp4a, Ipcef1, Ipo8, Itpr1, Jarid2, Kcna2, Kctd16, Klhl29, Klhl32, Kmt5a,
Lamp1, Larp4b, Lats1, Lenep, Lgi1, Lhfpl4, Lhx9, Lmod3, Loxl4, Lrp2, Lrrc31, Lrrc4c, Lrrc8d, Lsm5, Ltbp1, Mafg, Magi2, Map3k13, Mapre2, Marchf3, Mbd5, Mcoln1, Mettl21c, Mims1, Mllt3,
Mlxip, Mmaa, Mmab, Mmgt1, Mmp13, Mmp8, Mon2, Mrpl15, Mrpl35, Mtmr6, Mtpn, Myo10, Naa15, Naa40, Nbr1, Ncapd2, Ncoa7, Ndnf, Ndufb9, Nfatc3, Nkain3, Nostrin, Nova1, Nptx1, Nr3c1,
Nr3c2, Nrbf2, Nrg3, Nt5dc3, Nt5e, Nub1, Nudt2, Nxpe3, Ociad2, Otud6b, Paqr7, Pcdh12, Pcdhgc4, Pcgf3, Pcyox1l, Pdcd10, Pde1c, Pde3a, Pggt1b, Phf20, Pid1, Pik3cb, Pik3ip1, Pip4k2b, Pld5,
Plekhb1, Plekhm3, Plxna2, Poc5, Pou2f1, Pou3f2, Ppargc1a, Ppic, Ppm1k, Ppp3r1, Preb, Primpol, Prrx1, Prxl2c, Ptprd, Ptprg, Pum2, Pura, Rab10, Rab14, Rab1a, Rab3c, Rab40b, Rab8a, Rab9b,
Rabgap1l, Rasa3, Rbfox2, Rbm15b, Rbm4, Rbsn, Rdh16f2, Reep1, Rere, Rhobtb1, Rhobtb3, Rhot1, Rimklb, Rims2, Rnase6, Rnf122, Rnf125, Rnf170, Rnf24, Rnft2, Rp1l1, Rpp21, Rps6ka3, Rps6ka5, Rragc,
Rreb1, Rsc1a1, Rsl24d1, Rtkn2, Runx1t1, Samd12, Samd5, Sash1, Scml2, Scn3b, Sec24d, Sec61a2, Septin3, Serinc3, Sf3b1, Sgcd, Sgip1, Sgms2, Sh3pxd2a, Shc1, Shc3, Sirt1, Six1, Sla2, Slc18a1,
Slc25a24, Slc25a35, Slc25a46, Slc35g1, Slc37a3, Slc38a5, Slc38a9, Slc43a1, Slc4a3, Slf2, Smarca5, Smc2, Smim13, Smim33, Smoc1, Soat1, Sox11, Spink1, Spop, Spryd4, Spryd7, Srl, Srpx, Ssr3, Ssrp1,
St7, Stag2, Syt9, Szrd1, Tanc2, Tango6, Taok1, Tbc1d19, Tbp, Tcf12, Tcf4, Tcl1, Tex13b, Tgfbr2, Tgfbrap1, Tlcd5, Tm4sf19, Tmem178b, Tmem53, Tmtc2, Tnik, Tnrc6b, Tox3, Tsku, Ttc14,
Ttyh1, Ubap2, Ube2v2, Vdr, Vhl, Vwa5a, Vwc2, Wdfy2, Wee1, Wnk1, Wnt4, Xkr8, Xrn1, Ypel2, Zap70, Zbed6, Zbtb20, Zbtb21, Zbtb7c, Zcchc14, Zcchc24, Zdhhc14, Zdhhc15, Zdhhc17, Zeb1,
Zfhx3, Zfp282, Zfp36l1, Zfp398, Zfp423, Zfp521, Zfp629, Zfp867
